# positive regulation of leukocyte proliferation

Organism: Rattus norvegicus
Source: Gene Ontology annotations
Aspect: biological process
Evidence codes: IBA biological aspect of ancestor; IEA electronic annotation; IMP mutant phenotype; ISO sequence orthology

Any process that activates or increases the frequency, rate or extent of leukocyte proliferation.

Genes annotated directly (5):
- Csf2 (colony stimulating factor 2): involved in, IEA; ISO
- Csf2rb (colony stimulating factor 2 receptor subunit beta): involved in, IBA; IEA; ISO
- Csf1r (colony stimulating factor 1 receptor): involved in, IMP PMID:23408165; IMP PMID:24056626
- Csf2ra (colony stimulating factor 2 receptor subunit alpha): involved in, ISO
- Jak2 (Janus kinase 2): involved in, IEA; ISO

Further genes annotated to more specific terms (166):
Ada, Adk, Ager, Aif1, Anxa1, Atad5, Bcl2, Bcl6, Blm, Bmi1, Btk, Btnl2, Card11, Carmil2, Ccdc88b, Ccl19, Ccl5, Ccr2, Cd1d1, Cd209d, Cd24, Cd274, Cd276, Cd28, Cd320,
Cd38, Cd3e, Cd4, Cd40, Cd40lg, Cd46, Cd55, Cd59b, Cd6, Cd74, Cd80, Cd81, Cd86, Cdkn1a, Chrnb2, Clcf1, Coro1a, Csf1, Dhps, Dnaja3, Efnb1, Ephb2, Epo, Fadd, Fcgr3a,
Fgf10, Flt3lg, Foxp3, Gpam, Gpr183, Gsk3b, Havcr2, Hes1, Hmgb1, Icoslg, Ifng, Igf1, Igf2, Igfbp2, Il12a, Il12b, Il12rb1, Il12rb2, Il13, Il13ra1, Il15, Il18, Il1a, Il1b, Il2,
Il21, Il23a, Il23r, Il2ra, Il3, Il34, Il4, Il5, Il6, Il6st, Il7, Irgm, Irs2, Itgal, Jak3, Kitlg, Lep, Lgals5, Lyn, Mapk1, Mapk3, Mef2c, Mif, Mir21, Mir30b,
Mpl, Myd88, Nck1, Nck2, Nckap1l, Nfatc2, Nmb, Nmbr, Nr5a2, Ocstamp, Pdcd1lg2, Peli1, Pnp, Ppp3ca, Prkcq, Prlr, Pth, Ptk2, Ptpn22, Ptprc, Pycard, Rasal3, Ripk2, RT1-A2, RT1-CE16,
RT1-DMb, RT1-Ha, Sash3, Selenok, Shh, Slamf1, Slc39a10, Slc4a1, Slc7a1, Spn, Spta1, St6gal1, Stat5a, Stat5b, Syk, Tac1, Tacr1, Tcf3, Tfrc, Tgfbr2, Ticam1, Tirap, Tlr4, Tlr9, Tnfrsf13c,
Tnfrsf4, Tnfsf13, Tnfsf13b, Tnfsf4, Tnfsf9, Traf6, Tyk2, Vav3, Vcam1, Vtcn1, Wnt3a, Xcl1, Zap70, Zfp335, Zp3, Zp4

Identifier: GO:0070665
Synonyms: up regulation of leukocyte proliferation; up-regulation of leukocyte proliferation; upregulation of leukocyte proliferation
Parent terms: is a positive regulation of cell population proliferation; is a regulation of leukocyte proliferation
Regulates: positively regulates leukocyte proliferation
Child terms with annotated genes: positive regulation of mononuclear cell proliferation (156); positive regulation of mast cell proliferation (4); positive regulation of osteoclast proliferation (6); positive regulation of macrophage proliferation (6)
